Organism: Mus musculus
Source: Gene Ontology annotations
Aspect: biological process
Evidence codes: IDA direct assay; IMP mutant phenotype; ISO sequence orthology

Genes annotated directly (5):
- Pparg (peroxisome proliferator activated receptor gamma): involved in, IMP PMID:11387233
- Appl2 (adaptor protein, phosphotyrosine interaction, PH domain and leucine zipper containing 2): involved in, IMP PMID:19661063
- Sco1 (SCO1 cytochrome c oxidase assembly protein): acts upstream of or within, IDA (occurs in adipocyte) PMID:28973536
- Grk2 (G protein-coupled receptor kinase 2): involved in, ISO
- Lpl (lipoprotein lipase): involved in, ISO

Further genes annotated to more specific terms (53):
Mapkap1 Fbxw8 Prkca Nucleolin Mtor Ptpn2 Trim72 Ucn2 Ncoa5 Inppl1 Gpr21 Prkcz Ptprj Irs1 Mstn Gsk3b Prkaa1 Zfp592 Ahsg Rps6kb2 Prkcq Ankrd26 Tnf Enpp1 Kank1
Il1b Prkcb Ptprf Mir143 Tns2 Socs1 Trib3 Ptpre Nucb2 Cul7 Pip4k2a Lonp1 Pip4k2c Socs3 Prkcd Blvrb Rps6kb1 Slc27a4 Lmbrd1 Grb14 Pid1 Grb10 Rela Gsk3a Pip4k2b
Inpp5k Nck1 Rbx1

GO term: negative regulation of cellular response to insulin stimulus
Any process that stops, prevents or reduces the frequency, rate or extent of cellular response to insulin stimulus.
Identifier: GO:1900077
Synonyms: down regulation of cellular response to insulin stimulus; down-regulation of cellular response to insulin stimulus; downregulation of cellular response to insulin stimulus
Parent terms: is a negative regulation of cellular process; is a negative regulation of response to stimulus; is a regulation of cellular response to insulin stimulus
Regulates: negatively regulates cellular response to insulin stimulus
Child terms with annotated genes: negative regulation of insulin receptor signaling pathway (53)
